Relations of Homo sapiens GNAS in curated interaction databases, through Pathway Commons

GNAS interacts with ACAT2 (IntAct) [PMID 17353931]; ACE2 (BioGRID) [PMID 34709727]; ACTB (IntAct/BioGRID) [PMID 26496610]; ADCY2 (IntAct/BioGRID/HPRD) [PMID 9268375, 25241761]; ADCY5 (HPRD) [PMID 9268375]; ADCY6 (HPRD) [PMID 9228084]; ADGRF1 (IntAct) [PMID 34110646]; ADORA1 (HPRD) [PMID 10521440]; ADRB2 (IntAct/BioGRID) [PMID 12036966, 15782186, 23798571, 28388416, 28734930]; ADRB3 (HPRD) [PMID 8011597]; AGR2 (BioGRID) [PMID 30575818]; AHCY (IntAct) [PMID 28877994]; ANLN (BioGRID) [PMID 31586073]; ANTXR1 (BioGRID) [PMID 34285210]; AR (BioGRID) [PMID 32814769]; ARAF (BioGRID) [PMID 29777862]; ARMCX3 (BioGRID) [PMID 26186194, 33961781]; ARNT (BioGRID) [PMID 27684187]; ARRB1 (IntAct) [PMID 23353685]; ATF1 (BioGRID) [PMID 25192599]; AVPR2 (BioGRID/HPRD) [PMID 8621513, 15782186]; AXIN1 (BioGRID) [PMID 16293724]; BAP1 (BioGRID) [PMID 34591877, 35446349]; BCKDK (IntAct/BioGRID) [PMID 32707033]; BCL2L1 (BioGRID) [PMID 27684187].
GNAS interacts with BET1 (IntAct/BioGRID) [PMID 29568061]; BIRC3 (BioGRID) [PMID 30948266]; BRAF (BioGRID) [PMID 27034005]; BSG (BioGRID) [PMID 34709727]; C1QBP (IntAct/BioGRID) [PMID 26186194, 28514442, 33961781]; CALCA (IntAct) [PMID 30209400]; CALCR (IntAct) [PMID 28437792]; CALCRL (IntAct) [PMID 30209400]; CALM1 (BioGRID) [PMID 15840729]; CALM2 (BioGRID) [PMID 15840729]; CALM3 (BioGRID) [PMID 15840729]; CAT (IntAct/BioGRID) [PMID 26496610]; CAV3 (HPRD) [PMID 7797570]; CBL (BioGRID) [PMID 36470425]; CBX1 (IntAct/BioGRID) [PMID 20360068]; CCDC8 (BioGRID) [PMID 24711643]; CCNF (BioGRID) [PMID 33729478]; CD177 (IntAct) [PMID 21193407]; CD47 (BioGRID) [PMID 21125662]; CD81 (IntAct/BioGRID) [PMID 30024968, 32900848]; CDC42 (BioGRID) [PMID 31871319]; CDC5L (IntAct/BioGRID) [PMID 20467437]; CDKL2 (IntAct/BioGRID) [PMID 32707033]; CERS2 (BioGRID) [PMID 33961781]; CFTR (IntAct) [PMID 29924966, 35156780, 36012204].
GNAS interacts with CHEK2 (IntAct/BioGRID) [PMID 25640309]; CHMP4B (BioGRID) [PMID 31586073]; CHRM3 (IntAct/BioGRID) [PMID 28298427]; CIT (BioGRID) [PMID 31586073]; CLEC4D (BioGRID) [PMID 34709727]; CLEC4E (BioGRID) [PMID 34709727]; CLPP (BioGRID) [PMID 32628020]; CMIP (BioGRID) [PMID 33961781]; CNR1 (IntAct) [PMID 28734930]; CPT2 (IntAct/BioGRID) [PMID 26186194, 28514442, 33961781]; CRHR1 (BioGRID/HPRD) [PMID 10598591]; CTSL (BioGRID) [PMID 34709727]; CTTN (IntAct) [PMID 28877994]; CUL3 (BioGRID) [PMID 35563538]; CYSLTR2 (IntAct/BioGRID) [PMID 28298427]; DBN1 (IntAct/BioGRID) [PMID 26496610]; DIS3 (BioGRID) [PMID 26344197]; DNAJC7 (IntAct/BioGRID) [PMID 26496610, 33957083]; DPP4 (BioGRID) [PMID 34709727]; DRD2 (IntAct) [PMID 28734930]; DRD5 (BioGRID) [PMID 9603210]; DUSP6 (BioGRID) [PMID 28675297]; ECT2 (BioGRID) [PMID 31586073]; EGFR (BioGRID) [PMID 11185568, 24797263]; EGLN3 (BioGRID) [PMID 26972000].
GNAS interacts with EIF4H (BioGRID) [PMID 26344197]; EML2 (BioGRID) [PMID 26344197]; ETS1 (IntAct) [PMID 20195357]; EZH2 (BioGRID) [PMID 36517590]; FANCD2 (BioGRID) [PMID 31180492]; FBXO32 (BioGRID) [PMID 33462405]; FLNA (IntAct/BioGRID) [PMID 26496610]; FSCN1 (IntAct/BioGRID) [PMID 17353931]; FUS (BioGRID) [PMID 25192599]; FZD7 (IntAct/BioGRID) [PMID 28298427]; FZR1 (BioGRID) [PMID 33306668]; GIPC1 (BioGRID) [PMID 26344197]; GLP1R (BioGRID) [PMID 26272612]; GNA11 (BioGRID/HPRD) [PMID 8552586, 22939629]; GNA12 (IntAct/BioGRID/HPRD) [PMID 8552586, 26186194, 28514442, 33961781]; GNA13 (HPRD) [PMID 8552586]; GNAI1 (HPRD) [PMID 8552586]; GNAI2 (HPRD) [PMID 8552586]; GNAI3 (HPRD) [PMID 8552586]; GNAL (IntAct/BioGRID) [PMID 26186194, 28514442, 33961781]; GNAO1 (HPRD) [PMID 8552586]; GNAQ (BioGRID/HPRD) [PMID 8552586, 22939629]; GNB1 (BIND/IntAct/BioGRID) [PMID 15782186, 26186194, 28437792, 28514442, 30209400, 33961781 and 1 more]; GNB2 (IntAct/BioGRID) [PMID 26186194, 28514442, 33961781]; GNB4 (IntAct/BioGRID) [PMID 26186194, 28514442, 33961781].
GNAS interacts with GNG10 (BioGRID) [PMID 26186194, 33961781]; GNG2 (IntAct/BioGRID) [PMID 20133939, 28437792, 30209400, 33961781]; GNG3 (BioGRID) [PMID 33961781]; GNG4 (IntAct/BioGRID) [PMID 26186194, 28514442, 33961781]; GNG5 (IntAct/BioGRID) [PMID 26186194, 28514442, 33961781]; GNG8 (BioGRID) [PMID 33961781]; GNGT1 (BioGRID/HPRD) [PMID 15368366, 33961781]; GTF2H3 (IntAct/BioGRID) [PMID 24981860]; GTF2H5 (BioGRID) [PMID 24981860]; H4C1 (BioGRID) [PMID 33961781]; H4C11 (BioGRID) [PMID 33961781]; H4C12 (BioGRID) [PMID 33961781]; H4C13 (BioGRID) [PMID 33961781]; H4C14 (BioGRID) [PMID 33961781]; H4C15 (BioGRID) [PMID 33961781]; H4C16 (BioGRID) [PMID 33961781]; H4C2 (BioGRID) [PMID 33961781]; H4C3 (BioGRID) [PMID 33961781]; H4C4 (BioGRID) [PMID 33961781]; H4C5 (BioGRID) [PMID 33961781]; H4C6 (BioGRID) [PMID 33961781]; H4C8 (BioGRID) [PMID 33961781]; H4C9 (BioGRID) [PMID 33961781]; HASPIN (IntAct/BioGRID) [PMID 32707033]; HAX1 (BioGRID) [PMID 32877691].
GNAS interacts with HDAC6 (BioGRID) [PMID 35676659]; HDLBP (BioGRID) [PMID 36244648]; HERC2 (IntAct/BioGRID) [PMID 25476789, 29426014]; HLA-A (BioGRID) [PMID 9914489]; HNRNPL (BioGRID) [PMID 28611215]; HSP90AB1 (IntAct) [PMID 25910212]; HSPA1A (BioGRID) [PMID 32687490]; HSPA1B (BioGRID) [PMID 32687490]; HSPA5 (BioGRID) [PMID 36042349]; HSPA7 (BioGRID) [PMID 32687490]; HSPA8 (IntAct/BioGRID) [PMID 25910212, 29568061, 32687490]; HTR6 (HPRD) [PMID 11916537]; IFITM1 (BioGRID) [PMID 34709727]; IFITM3 (BioGRID) [PMID 34709727]; JAK3 (IntAct/BioGRID) [PMID 25852190, 32707033]; KIAA1549 (BioGRID) [PMID 27034005]; KIF14 (BioGRID) [PMID 31586073]; KIF20A (BioGRID) [PMID 31586073]; KIF23 (BioGRID) [PMID 31586073]; KRAS (IntAct/BioGRID) [PMID 30194290]; LAMTOR1 (BioGRID) [PMID 22939629]; LGALS9 (BioGRID) [PMID 31995728]; LHB (HPRD) [PMID 8663226]; LHCGR (HPRD) [PMID 10493819]; LRRK2 (IntAct) [PMID 31046837].
GNAS interacts with MAB21L2 (IntAct/BioGRID) [PMID 30833792]; MAGED2 (IntAct/BioGRID) [PMID 26186194, 27120771, 28514442, 33961781, 36010623]; MAP1LC3B (BioGRID) [PMID 33545068]; MAPK6 (BioGRID) [PMID 26972000]; MAPT (IntAct) [PMID 26269332, 35063084]; MDM2 (BioGRID) [PMID 18948082]; METAP2 (IntAct/BioGRID) [PMID 26186194, 28514442, 33961781]; METTL14 (BioGRID) [PMID 36597993]; MIDEAS (IntAct/BioGRID) [PMID 26496610]; MSANTD3 (IntAct/BioGRID) [PMID 24412244]; MTNR1B (IntAct/BioGRID) [PMID 26514267]; MYC (BioGRID) [PMID 35013218]; MYH9 (IntAct/BioGRID) [PMID 26496610]; NAP1L1 (IntAct/BioGRID) [PMID 28514442]; NAPA (IntAct) [PMID 28877994]; NAPG (IntAct) [PMID 28877994]; NFKB1 (IntAct) [PMID 25609649]; NMRAL1 (BioGRID) [PMID 31796584]; NPC1 (BioGRID) [PMID 33144569]; NRAS (IntAct/BioGRID) [PMID 30194290]; NRP1 (BioGRID) [PMID 34709727]; NTRK1 (BioGRID) [PMID 25921289]; NUCB1 (BioGRID/HPRD) [PMID 9647645, 21988832]; NUCB2 (BioGRID) [PMID 21988832]; NUPR1 (BioGRID) [PMID 32780723].
GNAS interacts with OCIAD1 (IntAct/BioGRID) [PMID 26186194, 28514442, 33961781]; OPTN (IntAct/BioGRID) [PMID 20195357]; PACSIN1 (IntAct) [PMID 31413325]; PAICS (IntAct/BioGRID) [PMID 17353931]; PAK5 (IntAct/BioGRID) [PMID 32707033]; PANX1 (BioGRID) [PMID 16293724]; PCK1 (BioGRID) [PMID 21726808]; PDGFRA (IntAct/BioGRID) [PMID 35384245]; PFAS (BioGRID) [PMID 26344197]; PHGDH (IntAct) [PMID 28877994]; PIM3 (IntAct/BioGRID) [PMID 32707033]; PLEKHA4 (BioGRID) [PMID 31091453]; PLEKHA7 (IntAct) [PMID 28877994]; PLEKHG2 (BioGRID) [PMID 28489964]; PMAIP1 (BioGRID) [PMID 32913203]; PRC1 (BioGRID) [PMID 31586073]; PRKN (BioGRID) [PMID 35256949, 35509820]; PTGDR (HPRD) [PMID 12672054]; PTGIR (BioGRID/HPRD) [PMID 11895442, 12488443, 16114876, 16352729, 16460020]; RAC1 (BioGRID) [PMID 31871319]; RAC3 (BioGRID) [PMID 31871319]; RAD18 (BioGRID) [PMID 27377895]; RAF1 (BioGRID) [PMID 36244648]; RAMP1 (IntAct) [PMID 30209400]; RANBP6 (BioGRID) [PMID 33961781].
GNAS interacts with RECQL4 (BioGRID) [PMID 29229926]; RGS2 (BioGRID/HPRD) [PMID 9794454]; RHOA (BioGRID) [PMID 31871319]; RHOB (BioGRID) [PMID 31871319]; RHOC (BioGRID) [PMID 31871319, 34285210]; RHOG (BioGRID) [PMID 31871319]; RHOH (BioGRID) [PMID 31871319]; RHOJ (BioGRID) [PMID 31871319]; RHOQ (BioGRID) [PMID 31871319]; RHOU (BioGRID) [PMID 31871319]; RHOV (BioGRID) [PMID 31871319]; RIC8A (HPRD) [PMID 12652642]; RIC8B (IntAct/BioGRID/HPRD) [PMID 12652642, 28514442, 33961781]; RIGI (BioGRID) [PMID 32513696]; RND1 (BioGRID) [PMID 31871319]; RND2 (BioGRID) [PMID 31871319]; RNF113A (BioGRID) [PMID 35819319]; RNF4 (BioGRID) [PMID 29180619]; RPN1 (IntAct) [PMID 28877994]; RPRD1B (IntAct) [PMID 28877994]; RPSA (IntAct) [PMID 28877994]; RRBP1 (IntAct) [PMID 28877994]; RSPRY1 (IntAct) [PMID 28877994]; RUVBL1 (IntAct/BioGRID) [PMID 17353931]; RXFP3 (IntAct/BioGRID) [PMID 28298427].
GNAS interacts with SAFB (IntAct) [PMID 28877994]; SDC4 (IntAct) [PMID 28877994]; SEC13 (IntAct) [PMID 28877994]; SEC23A (IntAct) [PMID 28877994]; SEC23B (IntAct) [PMID 28877994]; SEC24C (IntAct) [PMID 28877994]; SEH1L (IntAct) [PMID 28877994]; SEMA7A (IntAct) [PMID 28877994]; SEPHS1 (IntAct) [PMID 28877994]; SEPTIN2 (IntAct) [PMID 28877994]; SEPTIN7 (IntAct) [PMID 28877994]; SERPINH1 (IntAct) [PMID 28877994]; SET (IntAct) [PMID 28877994]; SETD1A (IntAct) [PMID 28877994]; SF1 (IntAct) [PMID 28877994]; SFPQ (IntAct) [PMID 28877994]; SGF29 (IntAct) [PMID 28877994]; SGTA (IntAct) [PMID 28877994]; SH3GL1 (IntAct) [PMID 28877994]; SH3KBP1 (IntAct) [PMID 28877994]; SHKBP1 (IntAct) [PMID 28877994]; SHMT2 (IntAct/BioGRID) [PMID 17353931]; SIPA1L3 (IntAct) [PMID 28877994]; SLBP (IntAct) [PMID 28877994]; SLC16A11 (IntAct) [PMID 28666119].
GNAS interacts with SLC25A12 (BioGRID) [PMID 22939629]; SMAD2 (IntAct) [PMID 20195357]; SMN1 (IntAct) [PMID 28877994]; SMN2 (IntAct) [PMID 28877994]; SMTN (IntAct) [PMID 28877994]; SNRNP70 (IntAct) [PMID 28877994]; SNW1 (IntAct) [PMID 28877994]; SNX13 (BioGRID/HPRD) [PMID 11729322]; SNX9 (IntAct) [PMID 28877994]; SOCS2 (BioGRID) [PMID 28883622]; SOCS6 (BioGRID) [PMID 28883622]; SORBS1 (IntAct) [PMID 28877994]; SORBS2 (IntAct) [PMID 28877994]; SPINT1 (IntAct) [PMID 28877994]; SPTAN1 (IntAct) [PMID 28877994]; SPTBN1 (IntAct) [PMID 28877994]; SQSTM1 (IntAct) [PMID 28877994]; SRC (IntAct) [PMID 28877994]; SRRM2 (IntAct) [PMID 28877994]; SRRT (IntAct) [PMID 28877994]; SSR1 (IntAct) [PMID 28877994]; STK3 (IntAct/BioGRID) [PMID 32707033]; STOML2 (IntAct) [PMID 28877994]; STON2 (IntAct) [PMID 28877994]; STUB1 (BioGRID) [PMID 30443176].
GNAS interacts with SYNPO (IntAct/BioGRID) [PMID 26496610]; TAX1BP1 (BioGRID) [PMID 33545068]; TBCK (IntAct/BioGRID) [PMID 32707033]; TBXA2R (BioGRID) [PMID 15782186]; TFCP2 (BioGRID) [PMID 31501420]; THOC2 (IntAct/BioGRID) [PMID 26496610]; TMPRSS11B (BioGRID) [PMID 34709727]; TMPRSS4 (BioGRID) [PMID 34709727]; TNIP2 (BioGRID) [PMID 27609421]; TOP3B (BioGRID) [PMID 34709727]; TRIM25 (BioGRID) [PMID 29117863]; TRIM37 (BioGRID) [PMID 33194618]; TRIM67 (BioGRID) [PMID 36215168]; TRO (IntAct/BioGRID) [PMID 26186194, 28514442, 33961781]; TSHR (HPRD) [PMID 8552586, 9099903, 9525885, 17891229]; TTC1 (BIND/BioGRID/HPRD) [PMID 12748287]; UBE2O (BioGRID) [PMID 36273042]; UBQLN2 (BioGRID) [PMID 30442662]; UFL1 (BioGRID) [PMID 32807901]; USP11 (BioGRID) [PMID 36490346]; VAMP5 (IntAct/BioGRID) [PMID 30833792]; VIPR1 (BioGRID) [PMID 11812005]; WWP2 (BioGRID) [PMID 31048545]; XPO1 (BioGRID) [PMID 26673895]; YAP1 (BioGRID) [PMID 31501420].
GNAS interacts with YBEY (BioGRID) [PMID 26186194]; YWHAG (IntAct/BioGRID) [PMID 36931259]; ZBTB18 (IntAct) [PMID 35800763]; ZDHHC5 (IntAct) [PMID 31402609]; ZRANB1 (BioGRID) [PMID 35944360].
GNAS is in a complex with GNB1 (CORUM) [PMID 15782186, 25733868]; GNB2 (CORUM) [PMID 25733868]; GNB3 (CORUM) [PMID 14734786, 25733868]; GNB4 (CORUM) [PMID 25733868]; GNB5 (CORUM) [PMID 14734786, 25733868]; GNG10 (CORUM) [PMID 25733868]; GNG11 (CORUM) [PMID 25733868]; GNG12 (CORUM) [PMID 25733868]; GNG13 (CORUM) [PMID 25733868]; GNG2 (CORUM) [PMID 15782186, 25733868]; GNG3 (CORUM) [PMID 25733868]; GNG4 (CORUM) [PMID 25733868]; GNG5 (CORUM) [PMID 25733868]; GNG7 (CORUM) [PMID 25733868]; GNG8 (CORUM) [PMID 25733868]; GNGT1 (CORUM) [PMID 25733868].